Organism: Mus musculus
Source: singleCellBase
Tissue: Left ventricle

Markers, PMID 31399586 (1):
Hbb-bs

Cell type: Eritrocytes, Left ventricle
Papers: WWP2 regulates pathological cardiac fibrosis by modulating SMAD2 signaling
